phosphorus metabolic process
Sus scrofa, Gene Ontology annotations

The chemical reactions and pathways involving the nonmetallic element phosphorus or compounds that contain phosphorus.

Identifier: GO:0006793
Synonyms: phosphorus metabolism
Parent terms: is a metabolic process
Child terms with annotated genes: nucleoside triphosphate metabolic process (108); deoxyribonucleoside diphosphate biosynthetic process (2); deoxyribonucleoside diphosphate catabolic process (1); organophosphate metabolic process (692); diphosphate metabolic process (1)
Aspect: biological process
Further genes annotated only to more specific terms: 691
Evidence codes: IEA electronic annotation

Genes annotated directly (3):
- DGKE (diacylglycerol kinase epsilon): involved in, IEA
- FIG4 (FIG4 phosphoinositide 5-phosphatase): involved in, IEA
- INPP4A (inositol polyphosphate-4-phosphatase type I A): involved in, IEA
